Organism: Caenorhabditis elegans
Source: WormEnrichr library Anatomy AutoRIF
Set type: genes linked to the term through PubMed papers that mention both

Genes (14):
avr-14, avr-15, bus-8, cat-4, ctl-2, ctl-3, cyp-35A2, glc-1, mod-5, ser-1, sod-1, tph-1, unc-38, unc-49

Gene list: head
